# superoxide-generating NAD(P)H oxidase activity

Organism: Homo sapiens
Source: Harmonizome dataset GO Molecular Function Annotations 2023
Set type: molecular function
Association: gene-molecular function associations from curated gene annotations
Measurement: association by literature curation

Catalysis of the reaction: NAD(P)H + O2 = NAD(P)H + O2-. (Gene Ontology, GO_0016175)

Genes (9):
CYBB, NOX5, CYBA, DUOX1, NOX3, NCF1, NOX1, DUOX2, NOX4

Link: http://amigo.geneontology.org/amigo/term/GO:0016175
